# cell pole

Organism: Bos taurus
Source: Gene Ontology annotations
Aspect: cellular component
Evidence codes: IEA electronic annotation

Either of two different areas at opposite ends of an axis of a cell.

Genes annotated directly (1):
- VANGL2 (VANGL planar cell polarity protein 2): located in, IEA

Further genes annotated to more specific terms (5):
DES, GPR179, GRM6, LRIT3, SLC32A1

Identifier: GO:0060187
Parent terms: is a cellular anatomical structure
Child terms with annotated genes: cell tip (5)
